peroxisomal membrane (GO:0005778)
Mus musculus, miEAA, GO Annotations indirect mature

microRNAs (72):
mmu-miR-466d-5p mmu-miR-15a-5p mmu-miR-5125 mmu-miR-1195 mmu-miR-3082-5p mmu-miR-24-3p mmu-miR-3089-5p mmu-miR-1971 mmu-miR-1912-3p mmu-miR-297a-5p mmu-miR-1981-5p mmu-miR-30e-5p mmu-miR-362-3p mmu-miR-425-5p mmu-miR-362-5p mmu-miR-9-5p mmu-miR-541-5p mmu-miR-431-5p mmu-miR-466k mmu-miR-1198-5p mmu-miR-34b-5p mmu-miR-501-5p mmu-miR-3470b mmu-miR-129-2-3p mmu-miR-466p-5p
mmu-let-7b-5p mmu-miR-494-3p mmu-miR-3087-3p mmu-miR-340-5p mmu-miR-466f-3p mmu-miR-292a-5p mmu-miR-804 mmu-miR-136-5p mmu-miR-466l-5p mmu-miR-139-5p mmu-miR-10a-5p mmu-miR-1192 mmu-miR-19b-3p mmu-miR-17-5p mmu-miR-10b-5p mmu-miR-466e-5p mmu-miR-669b-5p mmu-miR-205-5p mmu-miR-466a-5p mmu-miR-665-3p mmu-miR-1b-5p mmu-miR-758-3p mmu-miR-466i-5p mmu-miR-329-3p mmu-miR-324-3p
mmu-miR-3110-5p mmu-miR-694 mmu-miR-1896 mmu-miR-706 mmu-miR-5135 mmu-miR-3064-5p mmu-miR-298-5p mmu-miR-467f mmu-miR-5101 mmu-miR-301b-3p mmu-miR-339-5p mmu-miR-290a-5p mmu-miR-129-1-3p mmu-miR-495-3p mmu-miR-466i-3p mmu-miR-511-3p mmu-miR-26a-5p mmu-miR-345-3p mmu-miR-1187 mmu-miR-203-3p mmu-miR-669e-5p mmu-miR-3085-3p
